# phenotypic abnormality

Organism: Homo sapiens
Source: Harmonizome dataset HPO Gene-Disease Associations
Set type: phenotype
Association: gene-phenotype associations by mapping disease genes to disease phenotypes
Measurement: association by data aggregation

A phenotypic abnormality. (Human Phenotype Ontology, HP_0000118)

Genes (3123):
IQCB1, SLCO1B3, CC2D1A, FGFR3, GATA5, FUZ, NEXN, EDNRB, TUBB2B, POLE, FHL1, HR, HTT, PLA2G5, FOXRED1, ALOX12B, SIX6, FSHR, TH, SLC19A2, ODAD3, CALR3, GCNT2, ACADVL, DPM3,
RNASEH2B, ARHGEF6, RFX5, SCN11A, BBS9, APC, TSPYL1, C1QA, CNTN2, ACAD8, MECP2, SLC25A4, PEX14, TRAC, PEX5, POLR3A, SFXN4, LYRM7, RASGRP2, CARD11, CYP2U1, ERCC6L2, RNASET2, TAC3, MT-TW,
ACTG2, SGCG, TACR3, PHGDH, MT-TE, SLC17A8, TGFB1, RPE65, ATXN8OS, TMEM98, PBX1, DSE, CYP24A1, PRKCD, SEMA5A, GLDC, MT-TH, RYR2, AKAP9, TEAD1, INVS, SALL1, DDC, SOS1, FUT1,
PTPN14, GTF2I, SPAG1, MMP20, ACVRL1, GYS1, HDAC6, NEK8, NAGA, CITED2, ORAI1, MPDU1, NOTCH2, INPPL1, SLC16A1, POMP, ARVCF, SUFU, UMOD, SCN4A, SMAD6, GJB3, KDM5D, STX11, FGD1,
FBLN5, CCN6, HPS4, KLHL7, LTBP2, FRMD7, TRIP11, SERPING1, OAT, HOXC13, SLC25A12, ZAP70, SOST, IKBKG, SFTPC, SP7, CA12, AMACR, NODAL, CYP27A1, IRF1, ASPNAT, PTH1R, MANBA, COX15,
UMPS, DBT, PNKD, CYLD, EMD, PCYT1A, RARS2, RDH5, MED12, C8A, IL2RG, OTOA, ATP6V1B1, CRYGD, TNNT3, TERT, PIGL, ZBTB16, CNGA1, SEMA3A, TMEM70, CA4, DHH, B3GALT6, NOP10,
OTC, RELN, SCN2A, FGF5, B9D1, GRHL2, MYH14, TCF3, UBB, CETP, MTM1, ANKRD11, RFXAP, CACNG2, TSC2, MUSK, BBS12, NIPA1, AMMECR1, GJB2, PRICKLE1, AMER1, SPART, KIF1C, MTO1,
KLHL3, TPBG, GABRG2, MS4A1, ALK, MED13L, TUBB3, DUSP6, WFS1, EPS8L3, NDUFB3, LGI1, NOL3, GOPC, UBE3A, TGM1, ITCH, SYT14, IRF8, CLPP, ALDOA, RTTN, DKK1, PDE4D, CLIC2,
ODAD2, RCVRN, RS1, CYC1, SLC52A3, DSC3, SLC34A1, TRPM6, LPAR6, POU4F3, MLX, ZFP57, PRG4, ELK1, ABCB1, CTHRC1, DNAAF11, LAMA3, RENBP, RNU4ATAC, CTNNB1, LIAS, KCNV2, CHAT, INS,
COQ8B, RPL35A, HDAC9, GTF2IRD1, PRKCA, PTGIS, BCKDHB, MT-ND6, TXNRD2, KCNQ1OT1, CDH1, CHEK2, CIDEC, XPA, HPD, RPGRIP1, AASS, CRPPA, TSEN2, NIPAL4, PGAP3, GFI1B, AMHR2, PROS1, STS,
FOXI1, ALG1, SIL1, AMELY, NUP214, UPB1, PIEZO1, KLK4, SSTR5, TFAP2A, SEPSECS, AMPD2, KIF2A, MPZ, DIAPH3, ARHGDIA, WNT10B, ABCB6, ESPN, LOXHD1, CTC1, ESCO2, NF2, FUCA2, PI3,
AXIN1, PHOX2B, IL23R, ELP1, ACTB, COL9A2, MGP, PCNT, CYP11B1, GPD1L, MEIS2, CLP1, SLURP1, TUBB2A, MT-ATP8, FXN, TMPO, ADAR, TACO1, GLI2, COL4A2, PDE11A, BCL2, HOXB1, EDNRA,
HCFC1, MYH11, STXBP1, PTCHD1, PDHA1, THAP1, CTSA, PLIN1, RBM28, ANK3, COL14A1, COL3A1, FREM2, MAMLD1, ELOVL4, HPSE2, KARS1, CRYGB, CYFIP1, RFC2, SDHAF1, PRKAG2, MYO7A, AKT1, ARG1,
B9D2, SLC39A4, AMPD1, KIRREL3, SYNE1, TWNK, DHCR7, ASPSCR1, G6PD, SETD5, CLEC7A, PAPSS2, PKD1, MN1, ATL1, KBTBD13, SECISBP2, NCOA4, YARS1, RXFP2, VPS53, CYP1A1, BAAT, ATP5F1A, COX4I2,
TSHB, AFF1, CFAP418, PORCN, ACTA2, SLC25A20, TPMT, ELAC2, DCX, FANCI, EGLN1, HGF, IGBP1, GPSM2, EYS, KCNA1, DKC1, GARS1, PTDSS1, HCRT, COA5, SLC24A5, ETFA, CNBP, TMC8,
SGCA, CBS, SMPD1, FANCL, IL6, IRF4, PLS3, CEP152, PPP1R3A, MPDZ, DGUOK, AGRN, IFT140, TTR, SUMF1, RPS14, NCSTN, CRH, DPYD, SDHB, TTI2, RPS10, GLE1, PIGM, CSF1R,
IGHV4-34, MYOC, MYF6, CDH15, GPX1, CABP4, PCSK9, POMGNT1, FGF23, EXT2, PRF1, KIFBP, CIB2, CREBBP, SHH, ARHGEF12, CHRNA1, UBIAD1, FCGR3A, EDARADD, STT3B, GNAO1, PRKRA, SNTA1, EPB41,
MEGF8, DNMT1, CRBN, OXCT1, IRX5, SPINK5, UNC119, TBX22, MYLK, ALDH18A1, PFKFB1, AARS1, TBC1D20, GRIN1, SLC34A2, SCN1A, ACE, SLC35D1, PRLR, ADAMTS10, KCNJ2, TBX19, IGF1R, GLIS3, GATA1,
RASSF1, CAMKMT, CORO1A, TWIST2, APOL1, KCND3, MCF2, G6PC3, PMS2, NPPA, CRYGC, LHX4, ABCC2, HSD11B1, CD27, COL4A5, MCEE, FZD4, C2, UQCRQ, FAM111A, FLII, SLC49A4, SIX5, HIRA,
PIGV, IGLL1, CHL1, CHSY1, ABCB11, ZMPSTE24, RAB3GAP1, LARS2, PNPLA2, CLCNKA, C6, MFN2, OPTN, ACAD9, CFP, TNFSF4, FXYD2, PTPRO, KIT, DTNBP1, BRAF, NPHS1, KIF5C, GMPPA, TRIM32,
ARL2BP, FBXL4, RASA1, TAF15, POLR1C, ADAMTS13, SLC38A8, ANTXR1, SNRPE, ELOVL5, NDUFV1, AMN, RGS9, MOG, SCN4B, CSRP3, PTEN, NUP62, GPIHBP1, BCR, CTSD, CLDN19, IL1RAPL1, MID2, AKR1D1,
HMGCS2, AARS2, FOXL2, GNAI2, SACK1H, ODAPH, BMPR2, HSD17B4, CPOX, ALX1, NOP56, TNNI3, CAV3, ALDH2, CD2AP, GLRB, MASTL, NTNG1, RAC2, EGR2, STX16, PRX, PTPRC, PTHLH, HPS6,
ALG11, SPATA16, CP, DACT1, MIR96, KRT16, ADAT3, KCNJ8, SUMO1, GGCX, TBC1D24, ACADS, TNNT1, SCP2, MCM4, ERCC4, GPC4, TOP2A, CCBE1, KERA, WDR45, ABCC6, ITGAM, PSG1, PRKCSH,
LIPH, AUH, BICD2, ATN1, MMP9, UNC13D, COL5A1, OTOGL, DTNA, OPHN1, B4GALT1, ELN, ARHGAP31, GHRHR, KISS1, PIGO, ENAM, HSPB8, IL12B, FGA, PRRT2, COQ6, VAMP7, SRCAP, TGFB2,
MMAB, SLC1A3, CSTA, ALG2, REN, CDKN2B, SLC2A3, GRIN2B, TRAPPC2, KDM6A, B4GALT7, RP2, UNG, TSEN54, GJA3, APOA5, MERTK, MOCS1, SERPIND1, ARL13B, FIG4, PKP1, AGPS, TYRP1, ARX,
HPRT1, CREB1, NPC1, SI, HYAL1, CASR, HPS5, LFNG, SLC10A2, GIGYF2, TICAM1, RPSA, PAH, BMPER, TNFRSF1A, KCNE3, F5, SYNGAP1, MYBPC1, CTSH, SCN1B, RAX, ZMYND10, TMEM67, SLC39A5,
TBX15, CALM1, HARS2, SULF1, LARP7, PNP, TIMP3, PTPN3, NTF4, ADAMTSL2, TAF2, TMC1, FMR1, GATA2, DRD5, AIP, LZTFL1, HSD3B7, FLCN, LRIG2, NSMF, PDHX, WIPF1, MOGS, NDRG1,
PCM1, COX10, ASAH1, EDN1, PAX9, DYRK1A, ANO5, PIGN, CRYAB, GNA11, TINF2, ADCY5, FERMT3, CYP7B1, CEL, UGT1A1, RNASEH2C, NOTCH3, CSF2RA, KDM5C, DSP, FADD, ADRA2B, ABCC11, CPT1A,
SLC12A6, CYB5R3, BLM, TP63, NDP, CHD7, ADAMTS17, CHST6, AHI1, ING1, FANCG, PNMT, HES7, ALDH1A3, RPL11, NSUN2, CPAP, MVK, SRY, PDX1, BCHE, MC2R, FLVCR1, NLRP1, FGF14,
PKLR, VWF, GALNT3, PARK7, LIPC, HADHB, TGM6, VHL, PNPO, IGFBP7, ZNF711, TPRN, SRD5A2, IMPDH1, LAMB3, IL10RB, CALR, COL4A1, LAMA1, RAG2, NDUFAF4, ATP6AP2, CNTNAP1, RHAG, B4GALNT1,
UROD, TMEM165, ABAT, RDX, CLDN1, GAN, TUB, ATR, SMARCE1, PSMC3IP, LAMA4, FLRT3, REG1A, DSC2, JPH2, DNASE1L3, SH3TC2, ERBB4, CCDC78, SLITRK1, DNM2, ALS2, SLITRK6, TGFA, CYP21A2,
WRN, PDGFRB, AP1S1, APP, CACNA2D4, LHX1, ABCC8, XDH, PLEKHM1, WDR19, TUBG1, ALX3, NECTIN4, LRRC8A, SLC33A1, ROBO2, SYNJ1, DNMT3A, CHD2, CTCF, SEC63, MTTP, GDNF, TCTN3, ABCA3,
ABCD1, PNPT1, CEP135, HEXA, RPGR, LRP4, TUBA8, SGCB, CYP4V2, UQCRB, RAD51C, KRT5, TNNC1, NME8, SERPINA6, NPR2, FOXN1, ZP1, ALG6, UFD1, NLRP7, FAM111B, PEX10, CFAP298, BLK,
DRD2, BMP15, DOLK, EFEMP1, BOLA3, TPM1, TALDO1, SLC6A19, HPS3, BRIP1, CLCN5, FANCA, COX6B1, SMAD9, SLC20A2, ITPR1, HMGA2, MLC1, ZNF592, ATP2B3, C4A, BPGM, TSPAN12, KCNA5, DIAPH1,
ARHGEF10, PAX2, TFE3, CORIN, ITGB2, SBDS, CD81, FOXE3, CHST14, SPTBN2, WASHC5, ASPA, ERCC3, CD3D, MMUT, WNT5A, TSFM, RPIA, SH3GL1, RBP4, PDGFRA, MCOLN1, GFM1, BLNK, CRX,
REEP1, PEX1, EPHA2, SLC45A2, MSX2, NBN, MYL3, KL, CEP83, B3GNT1, DLL3, CDR1, SLC16A2, KIF21A, EGFR, SLC46A1, GALC, PRKN, ALG12, CTSK, LRIT3, SOX11, COG4, EZH2, EARS2,
ZBTB24, TET2, LEP, NECAP1, EXPH5, PIK3R2, D2HGDH, KRIT1, LAMB2, GSN, TRIM37, MSX1, P2RY11, PPT1, COLEC11, CYP11A1, ALDH5A1, MCCC2, EPM2A, PYGM, WDR36, CCDC39, PSPH, SPINK1, SNCA,
DEAF1, TRPV3, ABCG5, SCARB2, ALDH7A1, CRYAA, SERPINB7, LIPE, HCN1, DNAJB6, ADAMTSL4, IKBKB, STAT4, DIO1, GUSB, ALAS2, PRODH, CBLIF, MGME1, NKX2-1, ACTN1, TTPA, PRKCG, CXCR4, ERBB2,
TPP1, SLC25A19, TTC19, VLDLR, NDUFAF6, CDAN1, BBS4, MYH2, TUBB, LCK, NME1, VKORC1, SLC25A1, PGM3, OGG1, RAD54L, LAMC3, PDSS1, GLB1, ACADSB, RPL15, CEP290, MLH3, RBBP8, CYP1A2,
SLC6A20, TAFAZZIN, ATP8A2, IGHM, DELEC1, MYPN, ANGPTL3, IER3IP1, DDB2, TNFRSF13B, RAPSN, PYGL, GTF2H5, NDUFA11, FLNC, WDR11, CANT1, HNF1A, PDP1, UBA1, RARB, PTPRQ, PCCB, CD19, AK2,
VPS33B, BCOR, PLEC, EPOR, ARNT2, NDUFAF1, SEMA4A, ERCC2, POLH, TOR1A, PRDM5, PDGFB, IRGM, CHM, PCBD1, KRT1, CDKL5, ATP1A3, MRE11, KLHL10, CASP10, STAC3, KLHL41, CAV1, SC5D,
NOTCH1, CACNB2, LYST, ATP13A2, DCK, NSD2, BSND, GNPAT, ANTXR2, COL11A2, MLF1, POR, KRT86, BRCA2, MEOX1, EHHADH, PAPPA, PRPS1, FOLR1, SOX3, JAK3, SCN9A, PTPN2, CD40LG, BMP1,
GDF2, MAD1L1, NEK2, ATIC, LRTOMT, ANO10, ETFB, IGF2, HHAT, ASL, GRIK2, EPCAM, LTBP3, KCNE2, SMC1A, C1R, TRAPPC11, TBXAS1, SH2B1, REEP2, TTN, PTH, SLC30A10, VEGFC, ZIC2,
DLG3, CARD14, TFR2, HLA-DRA, TG, ZC4H2, SUCLG1, RPS24, TNXB, L1CAM, TBC1D7, ABCA12, WT1, CDK11B, HMGB3, CLDN14, SAG, TMEM237, MMP1, GBA1, SETBP1, SMAD3, LYL1, MPO, SNAP29,
CCDC88C, DNM1L, ECM1, HSPB1, PREPL, PRPF6, EDAR, TNFRSF13C, CFD, SMAD4, CASQ2, PLOD1, TCAP, CHN1, SRPX2, MAGT1, DHTKD1, CCN2, KANSL1, PINK1, MAN2B1, CCL11, CNGB1, FHL2, RPGRIP1L,
PHKB, MTRR, HLA-DQB1, AGTR2, PYCR1, B3GAT3, PAX3, VCP, DGKE, COMP, LRRK2, POMK, TPI1, HBEGF, WNK1, AQP2, DPM2, PPARG, SPTB, PDZD7, DUX4, RUBCN, SLC3A1, FOXP2, TGFBI,
AVPR2, MAGEL2, NMNAT1, NEK1, SHOX, SLC7A14, SOX18, STING1, FGF9, C1QC, UROC1, APTX, ZFYVE26, BDNF, DDHD2, DNAH5, C1QB, MT-ND1, HOXA2, LETM1, GUCA1A, ACOX1, LCA5, MT-TK, POMT2,
SLCO1B1, ARID1A, AGTR1, CDKN2A, SIGMAR1, COX14, BBS7, PRPH2, IMPG2, MIR17HG, DNAAF2, ALMS1, CTSC, RNASEH2A, COG7, CATSPER1, DPM1, NR2E3, C9, ADSL, MTR, SEC23A, RSPO4, TAT, SELENON,
SLC35A1, LRRFIP2, FOXG1, FTL, SNIP1, PLEKHG5, HIC1, GMPS, PEX26, PNPLA6, TRPV4, OCA2, ATPAF2, AFF2, DNAH11, PAX8, EPB41L1, ZMYND15, CHCHD10, RFT1, ALG13, P4HB, VDR, TYR, HCCS,
FAM161A, STOM, PHKG2, GDF1, FASTKD2, ARMC5, SLC40A1, GK, CRB1, ADK, RYR1, ADNP, OCRL, MYO15A, MSH2, KCNC3, COL6A3, SOBP, GJB4, GALNS, GNAT2, CHMP2B, SERPINA1, DCHS1, TAB2,
LIPA, VANGL2, PGAP1, FGG, CTNS, CARD9, TECR, GLA, HJV, MT-ND5, GORAB, MBD5, JUP, ANK2, NBEAL2, COL4A6, CTDP1, STOX1, CPN1, DOCK6, CSTB, ACP5, FAS, KCNH2, LIFR,
ROGDI, ATXN10, LDLRAP1, TREH, NR3C1, LDB3, POLD1, TARS2, KCTD7, IDS, SAMD9, FKTN, IL10, CAVIN1, OGDH, PLAT, DNAAF5, COQ2, PDE6H, FGF8, MMP14, GSDME, HLA-DRB1, DDHD1, HSF4,
GPD1, PEX7, DPAGT1, STRA6, CHRNA2, SCNN1B, DMD, SPTAN1, RBM10, SERAC1, LPL, CLCF1, NHS, ANO3, MC4R, ATP2C1, C9orf72, GNAL, MAN1B1, EVC2, SLCO5A1, HBG1, IL21R, SATB2, HMOX1,
ZEB2, SHANK3, KRT17, ENPP1, EIF2B4, ABCA1, KIF4A, JPH3, VAMP1, CDH3, UBE3B, SF3B1, DNAAF1, VARS2, ADGRG1, H19, ILDR1, NOD2, PRKAR1A, SERPINA7, ALG8, PHF8, ROR2, ETFDH, TMEM43,
TPO, DMRT2, SEPTIN12, PTPRF, CIITA, CNGB3, BCAP31, INPP5E, LCT, CRKL, IL7R, AR, PTPN12, MMAA, ADGRV1, MAPT, COL9A3, SPECC1L, PSAT1, GUCY2C, GNS, GLIS2, ARID1B, PRIMPOL, PAX4,
RFXANK, WDR81, KRT14, LRAT, PHB1, FMO3, TCTN2, PLCB1, SPTLC2, ACTG1, MYO1E, PRPF31, NAA10, CYP1B1, ACAN, PITX3, NHLRC1, VIM, STT3A, SDCCAG8, RPS19, TUBA1A, HIBCH, BTK, HMGA1,
TSPAN7, AP4S1, FANCB, RBCK1, CACNA1C, GCM2, UNC93B1, MDM2, HOXA1, HARS1, MYD88, CDHR1, HRAS, GLUD1, HEPACAM, CST3, DLAT, FTSJ1, FCN3, MTRFR, SLC2A10, EMG1, TLR4, TNFSF11, KCNQ2,
LMX1B, LHCGR, CD8A, TST, ATP6V0A4, ANKRD55, UBR1, EIF4A3, SLC25A15, GNE, SMARCAD1, GJC2, FNBP4, SOX9, WNT10A, TPK1, SZT2, CBX2, NFKB2, TMIE, CLDN16, TAP2, KCNJ10, PGK1, ERCC8,
VPS45, CR2, CACNA1A, SLC19A3, TWIST1, TPM3, MC1R, MMP2, FAM20C, OCLN, PLCE1, ATP2A2, RNF6, KIF1B, GATAD1, NR3C2, TBP, PCNA, SLC22A12, HBZ, PSENEN, SLC26A2, GALK1, ASS1, VAX1,
HBA2, CFI, MRPS22, TSPEAR, CPT2, TNFRSF11B, BCO1, NHEJ1, PTS, EOGT, WWOX, KCNJ5, ADCY1, JAGN1, EGF, SDHAF2, TRH, FKRP, CCT5, COL27A1, RAI1, IDH2, COL17A1, DOCK8, SURF1,
APOB, GNAI3, TMPRSS3, DGAT1, MYO5B, KRT2, LYZ, CFAP53, SLC1A1, ADA2, VPS13A, CHST3, ATXN7, SFTPA2, TBX5, RAD54B, TNFRSF10B, RNF170, HOGA1, F12, SOX10, CEACAM5, ABCD3, AIFM1, STK4,
SP110, PCSK1, EPX, TRAPPC9, NOG, LDLR, GIP, KITLG, SOD1, EDA2R, LBR, CUBN, SLC6A2, C7, KCNQ3, FUS, NR2F1, IL2RB, SYCP3, PAX6, B2M, NT5C3A, SLC6A8, RAB7A, PICALM,
OBSL1, RPS17, NAT1, MUC1, PKP2, ASCC1, HSD17B3, PEPD, SIX1, RECQL4, GNPTAB, ALDH1A1, CDK5RAP2, YAP1, MMACHC, SHROOM4, PSEN1, ALG9, PTF1A, DMRT1, GFPT1, IL17RA, APOE, KCNAB2, PKHD1,
ZBTB20, USB1, ZFP90, GRK1, TSC1, NPHS2, RAD50, ARAF, HCN4, HLCS, MYOZ2, VSX2, RAB28, ACP2, KIF22, AQP5, NAGLU, ALDOB, CCDC8, SPG21, GRXCR1, GABRB3, CCNQ, POU6F2, CDON,
DYRK1B, GDF3, GAMT, CHKB, PLP1, ERCC6, ZNF750, EIF2B3, PXDN, PCK1, IDUA, ASCL1, IL31RA, LRSAM1, QARS, MLLT1, PPM1D, FAT4, SLC6A3, AK1, AGK, DNMT3B, COL1A1, ACTC1, SNCB,
MPL, FUCA1, GPR143, SLC25A38, SLC26A3, BAG3, SCNN1A, NLGN4X, KDR, CDH23, TRPC6, FAM20A, TBX4, AFP, BFSP1, BRCA1, LMNB2, FH, CD79B, CLN5, MPLKIP, UROS, SCN3B, KCNK9, ANKH,
TECPR2, TCL1A, ACSL4, PDGFRL, FBXW4, MAOA, ATP7A, DIAPH2, GREM1, LPIN1, KCNQ1, BBS2, SPTA1, KRT6A, SLC5A7, HNF4A, STAMBP, SLC4A1, POC1B, CD320, ITGA8, GIPC3, HMX1, BPNT2, LMNB1,
HSPD1, CDR3, HBE1, LIG4, OTOF, PLG, ATP7B, AP2S1, PRSS56, VPS37A, VCAN, RGS9BP, ZNF81, NTRK1, WNT7A, GP6, FANCE, TRAF6, FSCN2, IFNGR1, DHDDS, GRM1, MKRN3, HDAC4, PRCD,
ST3GAL3, USP9Y, IDH3B, NDN, NR4A3, MNX1, PRKG1, MET, BLOC1S6, COL12A1, CTLA4, NPHP1, PHF21A, MYO5A, RIMS1, IFIH1, HS6ST1, CTSF, PEX3, CUL4B, CDC6, ESRRB, KIF11, TLX1, ABCB7,
AGL, PIP5K1C, SPAST, NUP155, OPLAH, POMC, SEM1, TBX6, GMPPB, NDUFA2, F13B, GOSR2, DARS2, GJB6, COL9A1, ANKRD26, RET, LAMC2, SLC17A5, C19orf12, HRG, AIPL1, VCL, MYH9, KRT10,
TACSTD2, NFKBIA, RTN2, COL8A2, TRMT10A, GFAP, PDK3, PEX11B, C1S, CLCN2, KCNJ1, TUSC3, PGM1, BANF1, LMF1, APOA1, FAH, P2RY12, SLC25A3, SEPTIN9, FLNB, RFX6, ARSA, CDKN2C, CNTN1,
TSHR, KRT12, EYA1, SERPINI1, LEPR, APRT, ASNS, TMEM216, FBN1, TJP2, KPTN, NDUFS1, LIMK1, CHRNA7, RAB3GAP2, EPHX2, PEX6, UTP4, TMPRSS15, MASP1, ZNF365, RSPH9, IGF1, TRIM2, TBX20,
F2, SERPINF1, KNL1, KRT4, WNT3A, TIA1, GNAQ, BUB3, FOXP1, GNMT, ERF, EHMT1, VPS35, PIK3CD, FIGLA, SPATA7, FOXO1, RIN2, CCM2, IL12RB2, ABHD12, KLLN, NDUFAF2, IL1RN, TRHR,
PPP2R2B, MYO1A, LHB, HYLS1, KIZ, LHX3, COL11A1, THRA, RAB40AL, ALAD, CDT1, BUB1, ECEL1, SIX3, NUBPL, KAT6B, BTRC, ANKS6, PANK2, MTAP, FOXC1, CHRNE, TAL1, SPEG, NR0B2,
SLC2A2, SMARCAL1, SH2D1A, SCN8A, SCN10A, MT-CYB, CLCN1, ATP1A2, RPS7, PIGT, DNAI2, SDHD, PNPLA1, CLIP2, DCN, SUCLA2, MTPAP, STAR, HK1, EBP, SYNE4, SQSTM1, NECTIN1, NDUFS3, ARHGEF9,
RB1CC1, GPR179, HDAC8, RPL5, RPS26, TP53, PCCA, COL10A1, CFL2, RARA, MT-CO3, PLCG2, NEU1, SLC4A4, SLC7A7, HBG2, NDUFS8, NCF2, RIPK4, YWHAE, RNF168, SERPINF2, MT-CO2, SBF2, EPB42,
RMND1, ERMAP, NKX2-6, MAPK8IP3, GRN, GH1, NIPBL, SIM1, CRYBB2, SLC5A1, HMGCL, BCL3, ANK1, DNA2, PLN, EP300, BAP1, IRAK4, SLC26A4, PRPF8, MPV17, BCKDHA, PHEX, STX3, BEST1,
PJVK, PPP2R1B, KCNJ13, TGIF1, DUOXA2, FZD6, HADHA, RBPJ, F9, SLC37A4, ALDH4A1, ERLIN2, DCTN4, PNLIP, AP4M1, ZNF644, TAF4B, ACAT1, KLF6, PRTN3, TBX2, DIABLO, FANCF, SRP72, LDHA,
PIK3CA, AMELX, CERS3, NRXN1, HESX1, GLYCTK, ATL3, PALB2, AFG3L2, PEX16, FASLG, GYG1, CCDC50, GLRX5, POLG2, ZIC3, FCGR2C, CDKN1A, MED23, APCDD1, BRAT1, ACVR2B, FLI1, NEUROG3, FANCD2,
DNAJC5, DLX5, ATRX, MT-TQ, SLX4, KCTD1, CRYBA2, RHBDF2, STIL, HERC2, CLCNKB, SLC36A2, GJA8, HOXD10, RUNX1, ADAM17, SLC35C1, DST, CISD2, DBI, SPTLC1, KCNE1, TBX1, KLF11, EFEMP2,
LCRB, CRELD1, TRIM33, ZNF674, SMS, COCH, SEMA3E, FKBP10, ATP8B1, RBP3, RETREG1, SLC39A13, TBCE, GSR, SHOC2, OPN1LW, SLCO2A1, RPL26, AMT, KLF1, FBXO31, LINS1, GUCY2D, TMEM114, GABRA1,
PLOD2, ITGA6, IL17F, GHR, PRPF3, CA5A, TSG101, CD40, PMS1, MYBPC3, PLAU, HBQ1, SLC12A1, DYNC2H1, EPHX1, CDKN1C, IQSEC2, HOXA13, PEX2, PTCH2, ATM, MATR3, BMP4, RPS29, IFT27,
FLG, BBS1, HTRA1, JAG1, ITGB3, UBQLN2, ATP6V0A2, MYH3, BBS10, MPC1, SPRED1, GOLGA5, IYD, CNGA3, STAT1, HAX1, CDSN, MAP3K1, WNT1, CRADD, POU1F1, SMOC2, WDPCP, CD3E, DNAAF19,
PCDH15, ROBO3, MEF2C, MCM6, RAF1, ATCAY, CACNA1D, MCCC1, NHP2, PTPN22, VIPAS39, UCHL1, FGFR2, TULP1, CCND2, PDHB, TRDN, FGF3, KCNE5, TNF, VANGL1, PMM2, CES1, MATN3, COX7B,
XIAP, GCH1, AVP, MLPH, PDCD10, CEP57, RP1L1, PHC1, PGR, GNPTG, PEX13, BLVRA, ABCA4, FARS2, HLA-DPB1, SLC7A9, CLN3, KIF5A, MYO3A, IFITM5, GSC, KRT8, CRYBA1, TUBGCP6, COL18A1,
NEUROD1, SLC2A1, FSHB, IL2RA, ATOH7, NDUFAF5, POU3F4, NHERF1, RB1, ZFY, ORC1, ODAD1, FOS, ARSL, ZNF335, DARS1, WAS, PRSS1, GLUL, SLC67A1, ITGB4, TNFRSF11A, SARS2, THPO, DNAAF3,
ORC6, KRT18, TENM3, LMBR1, FGF20, TF, NCF4, ZNF423, PHKA2, GCLC, TAF1, HSD17B10, MEFV, PITPNM3, MYB, MSTN, SETX, ACADM, POLA1, MFSD8, CPA6, LPP, F7, PGAP2, FGFR1,
ACY1, BBIP1, MYL2, ORC4, HOXD13, BLOC1S3, KCNJ11, DHODH, MAF, PFKM, COL6A2, GPX4, FTCD, ECE1, MTHFR, MPI, MFRP, PDE6C, CAPN5, LHFPL5, ARSB, BUB1B, NALCN, GALNTL5, F13A1,
HMBS, SSX2, PRDM16, ZFPM2, SLC29A3, MYC, MYH6, TTC21B, SERPINC1, TGM5, PPIB, BEAN1, ELANE, HYCC1, PDE6B, FLNA, VTI1A, GCK, EMX2, IDH1, SGCD, ABCG8, SMOC1, ITGA3, TREM2,
SLC25A13, CHRNG, LORICRIN, IFT43, GP9, LRP5, DNAAF4, CUL3, CFC1, XPNPEP3, MCFD2, POF1B, NF1, THOC6, SPINT2, MID1, PTPN11, AHDC1, UBE2A, DCC, APOC2, POMGNT2, ETV6, TARDBP, TRPA1,
MRPL44, FBXO7, PVR, ATXN8, VAPB, RPS6KA3, RAB27A, LTC4S, GFER, ALPL, NFU1, CHRNB1, KRT6C, MYOT, RD3, RSPH1, LMBRD1, SMARCA2, KMT2D, DRC1, SH3BP2, LEMD3, PAX1, PAK3, YARS2,
PHKA1, GPC6, GJB1, KRT81, PROM1, IL21, FEZF1, CLN8, SLC30A2, SALL2, CHMP1A, FBXO38, GFI1, NEXMIF, HUWE1, TNFSF12, PLA2G6, CHRM3, MGAT2, SLC24A4, LIPN, COL6A1, AHCY, GPHN, C1GALT1C1,
AMH, B3GALNT2, NRTN, DCAF17, MRPS16, CHRND, WDR35, NR0B1, RDH12, MCC, IVD, AICDA, AP4E1, LAMA2, DOK7, HTR1A, IL3RA, G6PC1, UPF3B, MTMR2, BCL11A, IFT172, DNAL1, STRC, ATP10A,
AKT3, MTFMT, DYNC2I2, CATSPER2, GATM, TGFBR1, ARFGEF2, SYNE2, CDIN1, IRF5, GDAP1, P3H2, FA2H, CDKN2D, BCKDK, CYP27B1, POT1, XK, MUTYH, XYLT1, CFH, DISC2, STAT3, ACTN4, COQ8A,
F11, ABCB4, CHUK, SMPX, ACVR1, PHYH, ACO2, TMPRSS6, DAG1, DYSF, RIT1, FGF17, TPM2, LYRM4, COG5, FECH, SH2B3, HADH, SFTPB, BSCL2, CFM1, IFT122, COL5A2, PIKFYVE, GM2A,
C2CD3, FOXO4, TEK, NPM1, HGSNAT, NDUFA10, IL36RN, GJA1, GALE, CSPP1, CLMP, DNAJC6, DNAI1, AKT2, NIN, EPG5, NKX3-2, ST3GAL5, ZFHX4, SERPINB6, GUCA1B, HPGD, TBX3, ERCC1, EFTUD2,
SCNN1G, TRMU, KCNQ4, NR4A2, TNNI2, ESR1, STXBP2, NSD3, GNB4, RNF216, GALT, SKIC3, KRT6B, RMRP, CYP26B1, COQ9, EEF2, IRF6, STX1A, FKBP14, PLAG1, PPM1B, P2RX2, TUBB4A, ICOS,
PON1, GHSR, HSD3B2, KIAA0319L, SLC26A5, CFHR5, BAZ1B, SPRY4, HINT1, HSD11B2, PPOX, TRIOBP, OSTM1, AKR1C2, LAMTOR2, F10, MBTPS2, RBM20, HNRNPDL, IL17RD, USH2A, SNAI2, RAB18, MPST, EIF2B1,
TDP1, NOBOX, AP4B1, PDE6A, SYP, CD151, MARS2, VPS13B, CHRNA4, PRSS12, TMC6, TTC8, ANOS1, DDX59, KCNT1, DDX11, GATA6, SAMHD1, MLYCD, CACNA1S, POMT1, TNNT2, ZDHHC9, CYBB, KRAS,
DECR1, SLC6A5, CAMTA1, GBA2, IBA57, EXOSC3, HLA-B, TFAP2B, BMPR1A, FOXP3, GYS2, ZBTB18, STRADA, MT-TL1, MMP13, NDUFB9, CYP2C19, CASP8, RTEL1, CA8, AP3B1, DHFR, SLC22A5, ACSF3, CFTR,
SACS, FAN1, CEBPA, MESP2, IFT80, LPIN2, OPA1, CACNB4, SLC34A3, SF3B4, SFTPD, DIS3L2, TYMP, AGXT, GBE1, AXIN2, CEP164, CD36, CD96, MITF, GLMN, CRYBB1, SNRNP200, ITM2B, AGPAT2,
PIEZO2, NDUFS4, GCSH, C12orf57, RRM2B, PUS1, MYCN, GP1BB, TRPS1, ABCA5, C3, AGGF1, P3H1, NT5C2, SCO2, ASPH, LPA, KRT9, RNF213, PDE8B, SDHA, QDPR, RHO, DMGDH, SLC35A3,
THRB, DRC2, IGF2R, PIGA, DES, MLLT3, PITX1, C8B, DLEC1, NNT, PHOX2A, BHLHA9, TTBK2, ATXN1, DAZ1, SMARCB1, CD247, ANG, CBFB, TUFM, ACAT2, RSPH4A, DNAJB2, CNNM4, CYP19A1,
ITGA2, CLRN1, WNT3, PGAM2, COL4A3, CLN6, STK11, TAP1, ST14, TGFBR2, VSX1, HBD, NDUFS7, PTPRJ, CRLF1, SBF1, CYP2C9, KRT85, KANK1, CRYGS, XGR, LMNA, MRPL3, MIPOL1, LRP2,
ARHGAP26, BMPR1B, HGD, TRIM24, SH3PXD2B, TREX1, SEC23B, BTD, SLC52A2, ATRIP, SKI, MYLK2, TMLHE, PDYN, SLC13A5, ALG3, EXT1, CCR6, ERMARD, TMEM231, RNASEL, CASK, NDUFAF3, PGD, DNAJC19,
FANCM, NSDHL, CHRDL1, MT-TS2, B3GLCT, ADA, LZTS1, LRBA, TFG, PRNP, SLC27A4, DCLRE1C, TAPBP, SUOX, NRL, CCDC22, NDUFA1, EIF4G1, DCAF8, CTNND2, CEP41, RPL21, SNX10, CYP4F22, NPHP3,
FERMT1, C1QTNF5, GDF5, PCDH19, SNX3, GDF6, MAPK1, TSHZ1, NT5E, NKX2-5, SKIC2, IL10RA, CNTNAP2, ATXN3, BRWD3, L2HGDH, OFD1, CRTAP, MEN1, TCF4, TYK2, EDA, DDOST, PCARE, CPLANE1,
RP9, EVC, CD59, MEGF10, SMC3, KIF1A, NR5A1, TRPM1, KLKB1, ROM1, TDRD7, PRRX1, NBAS, ADAMTS2, LARGE1, NPHP4, AIRE, PLCB4, DICER1, HACD1, KIF7, EIF2B2, XPC, PCK2, DPYS,
PLOD3, DMPK, ACTA1, TGFB3, CYBA, DYM, GNAT1, EIF2AK4, ARL6, IGHMBP2, FBP1, ITK, MINPP1, BMS1, PIK3R5, MAP2K2, COX20, KLHDC8B, TOPORS, ITGA7, ALX4, WASHC4, KRT3, HOXA11, ZFYVE27,
TMEM138, CDKN1B, BFSP2, ELP4, MT-TS1, COLQ, BCL6, DSPP, NGF, SNRPN, CPS1, SLC5A5, AAAS, ZDHHC15, RSPO1, RBM8A, TSEN34, UQCC2, RAD21, TYROBP, SDHC, CEBPE, ACTN2, TRAF3IP2, RXYLT1,
GDI1, MKKS, EYA4, ENG, HTRA2, SGCE, INF2, CHMP4B, KMT2A, RNF139, FBN2, GNRHR, UQCRC2, PEX12, MMADHC, HYDIN, ATP2A1, NEB, CYP2R1, FREM1, RANBP2, ALDH3A2, LIN28B, SAR1B, SPR,
NGLY1, CEP126, DDIT3, DHCR24, MYO6, TRPM4, SGSH, PROKR2, WHRN, DDR2, ZNF469, LAMB1, INSL3, GRIN2A, HFM1, DPY19L2, CYP2A6, OPA3, USH1G, CDC73, WDR62, MAOB, PRPF4, GLI3, GJA5,
GLRA1, LRPPRC, DPP6, JAK2, HBB, ADAMTS18, TCIRG1, MAP3K8, NLRP3, MAP2K1, NDUFA9, SOX2, DYNC1H1, OTX2, LCAT, PDE6D, ACACA, TCOF1, CTNNA3, MCPH1, FBLN1, PROP1, BCS1L, STEAP3, MED25,
LRMDA, BMP2, MT-TP, CYP17A1, COG6, MARVELD2, SLC2A9, DDB1, GABRD, MLH1, CCNO, CNTN4, GAD1, ABCC9, PET100, SAT1, DUOX2, ASXL1, TLL1, HACE1, SLC12A3, TCN2, GNAS-AS1, PHF6, SLC9A6,
ERBB3, SERPINE1, WDR72, SPG11, TECTA, PFN1, CTH, PSAP, SLC25A22, CYP11B2, FGB, DLD, SOX17, HBA1, HFE, AP1S2, AGA, NFIX, CLCN7, ASPM, FANCC, ITS, DIP2B, AIMP1, PSTPIP1,
FTO, GATA3, CD3G, PEX19, CC2D2A, HPS1, GRIP1, FOXE1, TBX21, FLT4, STAG3, OPN1SW, PSMB8, MKS1, COG1, STUB1, THBD, OPN1MW, ITGA2B, NDUFA12, VRK1, IL11RA, FN1, OSMR, MAK,
TNPO3, CILK1, CRYBB3, BIRC3, MSH6, COG8, TMEM126A, GRIA3, NCF1, GPC3, NDUFS6, TBL2, KRT74, DSG1, RAB23, ZEB1, GPI, TK2, CEP63, NR2F2, SMCHD1, CAPN3, DBH, NDE1, MALT1,
CCND1, C5, PDSS2, BIN1, JAM3, BBS5, PMP22, DEPDC5, EIF2B5, SLC11A2, CACNA1F, RP1, KISS1R, RAB39B, PROC, FLT3, WNT4, SALL4, PLCD1, PDE6G, STIM1, LMAN1, STAT5B, ABL1, INSR,
SERPINH1, PER2, FGD4, APOC3, MT-TF, GRHPR, NEFL, TCTN1, DSG2, PQBP1, FOXC2, SART3, FLVCR2, SLC4A11, MOCS2, PAFAH1B1, MED17, IHH, GCDH, PRICKLE2, HAMP, RAB33B, NTRK2, MRAP, SLC35A2,
PRKACA, PRCC, PITX2, MIF, GNAS, NRAS, SMN1, F8, PTCH1, XIST, NPC2, NELFA, HSPB3, MIR184, LTBP4, KCNMA1, DLX3, EWSR1, CYCS, ZNF513, PROK2, MLLT10, AAGAB, ABHD5, PABPN1,
NDUFS2, GAA, ETHE1, DCTN1, PIK3R1, DYNC2I1, PAX7, CRYBA4, EDN3, ADCY6, WNK4, PUF60, SLC5A2, PNKP, GNRH1, METTL23, CAT, CDK4, CERKL, IMPG1, FRG1, ZNF41, USH1C, HEXB, SYN1,
COASY, NYX, COL2A1, DSG4, FGF16, LAMP2, GRM6, SMARCA4, ANO6, RAG1, COMT, GATA4, WRAP53, UVSSA, ZNF35, SCARF2, ENO3, MT-ND4, CD79A, HNF1B, POLR3B, GP1BA, POLR1D, POC1A, CBL,
ADAM9, GUCY1A1, TMCO1, KRT83, MYH8, AP5Z1, ZSWIM6, MT-ND2, FGF10, GSS, LITAF, MT-CO1, NANOS1, KRT71, EPAS1, ATXN2, NDUFV2, TCF12, TERC, CCDC6, COL7A1, MAT1A, NAGS, ABCD4, SRD5A3,
PSEN2, NSD1, BAX, POLG, ISCU, CYB5A, CCDC40, H6PD, CSF2RB, RNF135, RAX2, RUNX2, NLRP12, RGR, FTH1, USP9X, RLBP1, SSX1, ALOXE3, HSPG2, DMP1, MSR1, TTC7A, FOXF1, PKD2,
ETV1, EFNB1, COL1A2, AGT, ATP5F1E, EIF2AK3, CUL7, FRAS1, MAFB, MYH7, PC, AURKC, DOCK7, A2ML1, TIMM8A, SLC16A12, SCN5A, GRHL3, SPG7, CSF3R, CA2, COL4A4, ERCC5

Link: http://compbio.charite.de/hpoweb/showterm?id=HP:0000118
